Set: SCS214
Species: Homo sapiens
Database: Enrichr library DepMap WG CRISPR Screens Broad CellLines 2019
Set type: genes whose CRISPR knockout reduces the fitness of a cancer cell line
Resource: https://depmap.org/

Genes (360):
ABCG1 ABHD17A ABT1 ACD ACOT12 ADAMTS7 ADAT3 AEBP1 AGAP1 ALDOC ALKBH4 AMZ1 ANKS6 APOC1 ARF3 ARL8B ARMC6 ARMH1 ASNS ASPSCR1 ASS1 ATAD3B ATMIN ATN1 ATP5F1A
ATP6V0D1 ATXN7L3 BAK1 BBLN BCCIP BCDIN3D BORCS8 BRAT1 BRIP1 BRPF1 C19orf44 C22orf46P C8orf33 CALML6 CAPN15 CBLN1 CCDC144NL CCDC77 CCNG1 CCNL2 CDCA3 CDH5 CDIN1 CDK4 CDK5RAP2
CDKN2AIP CEP55 CERCAM CERS2 CHAMP1 CHLSN CHRNG CHST4 CLCC1 CLEC6A COA5 COIL COL7A1 COX19 COXFA4 CREBBP CRYBA1 CS CSDC2 CSH2 CTBP2 CTDSP2 CTNNB1 CWC25 CYP2W1
DAGLB DAXX DBNDD1 DCDC2B DDN DDX19B DFFB DGCR8 DNAJB6 DNM1 DPPA3 DPPA5 DUSP26 EAF1 EAPP EEF1E1 EID2B EIF3J EIF4H ELL3 ENSA EP300 EPC2 ERCC1 ERCC4
EXOC3-AS1 EXT1 FAAP20 FANCF FANCI FANCL FANCM FBXO21 FBXO28 FIS1 FLYWCH1 FOXL2 FOXRED2 FRG1 FRG2C FZR1 GIT1 GLI1 GLRX3 GNS GOLGA6L10 GOLGA6L6 GON4L GPR137 GPX8
GRINA GTF2I GTSF1 H2BC10 H2BC18 H2BC3 H3C1 HAPLN2 HCFC1R1 HSD11B2 HSPA8 IFNA7 IGF2BP2 IGSF3 IMPA2 INHBE IPPK IRS2 KBTBD2 KDF1 KIF20A KNTC1 KPNA6 KREMEN2 KRTAP10-8
KRTAP10-9 KRTAP15-1 KRTAP19-3 KRTAP21-1 KRTAP5-9 LCE1E LCE3A LCN10 LCN6 LCN8 LENG1 LGALS3BP LGALS9B LIMD2 LIN37 LIN52 LIN7C LMAN2 LRRC45 LRWD1 LTBP3 MAFK MAPRE1 MCM10 MCRIP2
MCTP1 MDM2 ME2 MED31 MEN1 MEX3A MICALL1 MMP25 MOK MON2 MPRIP MPV17 MRPL47 MRPS28 MSRB1 MT2A MTG1 MTRNR2L1 MTRNR2L3 MUC20 MYO18A MZF1 NABP2 NAGLU NCALD
NDUFAF1 NDUFB3 NDUFS7 NGDN NIPBL NKX2-5 NME2 NSUN4 NUDCD2 OGFR OPA1 OR1E2 OR2A1 OR4F16 OSBP OTUD6B OTX1 P2RX2 PALB2 PAQR4 PCGF1 PCM1 PCNT PDK2 PDXK
PEX1 PEX26 PFAS PGBD2 PGPEP1 PIAS1 PLAGL2 PLEC PLEKHN1 PLTP POLR1G POM121C POTEC PPM1D PPP6R2 PRMT7 PROCA1 PRODH PRP4K PSAT1 PSMD9 PSMF1 PTGES2 PTTG1 PXMP2
PYCR1 PYGM RAB11A RAC3 RAD54L2 RANBP1 RANBP9 RDM1 RFC1 RFWD3 RHBDL1 RHPN1 RING1 RND1 RNF212 RPL35A RPP25L RPS10 RPS6KC1 RPUSD4 S100A11 SAFB SAP130 SCPEP1 SCRN2
SELENOO SETD1B SGCA SGPP1 SIGLEC1 SLBP SLC16A3 SLC16A5 SLC25A22 SLC25A25 SLC35B2 SLC35E2A SLC39A10 SLC3A2 SLC68A1 SLC9A3 SLX4 SLX9 SMARCA5 SMIM7 SNAI2 SNRPB2 SP2 SPAG5 SPDYE1
SPDYE2 SRRD SS18 SSBP4 STAC3 STRA13 SUDS3 SUPT20H SUZ12 TADA1 TADA2B TAF3 TAF5L TANGO2 TBP TEPSIN TFPT TLCD1 TMEM160 TMEM183A TMEM184A TMEM208 TMEM240 TNFRSF12A TNFRSF8
TNS2 TPGS1 TPH2 TRIP12 TRIP6 TRMT2A TRNP1 TUBD1 TXN2 TXNL1 UBAP2L UBE2O UCN UPF3A USH1G USP17L12 USP17L5 USP6 UTP6 UVSSA VENTX WSB2 XRRA1 XYLT2 YAP1
YBX3 YPEL1 ZDHHC22 ZFTRAF1 ZNF133 ZNF335 ZNF385A ZNF511 ZNF629 ZNF696
